Organism: Macaca mulatta
Source: Gene Ontology annotations
Aspect: biological process
Evidence codes: IEA electronic annotation

Genes annotated directly (3):
- JAK2 (Janus kinase 2): involved in, IEA
- KAT8 (lysine acetyltransferase 8): involved in, IEA
- KLF4 (KLF transcription factor 4): involved in, IEA

GO term: post-embryonic hemopoiesis
The stages of blood cell formation that take place after completion of embryonic development.
Identifier: GO:0035166
Synonyms: post-embryonic haemopoiesis
Parent terms: is a hemopoiesis; part of post-embryonic development
